Organism: Canis lupus familiaris
Source: Gene Ontology annotations
Aspect: biological process
Evidence codes: IEA electronic annotation

Genes annotated directly: involved in, IEA (4):
- DHX9 (DExH-box helicase 9)
- PRRC2A (proline rich coiled-coil 2A)
- PRRC2C (proline rich coiled-coil 2C)
- ZNF385A (zinc finger protein 385A)

Further genes annotated to more specific terms (20):
- CPEB4
- NCK1 (NCK adaptor protein 1)
- CNBP (CCHC-type zinc finger nucleic acid binding protein)
- HHEX (hematopoietically expressed homeobox)
- DHX36 (DEAH-box helicase 36)
- CPEB1
- CPEB2
- PIWIL2 (piwi like RNA-mediated gene silencing 2)
- RPL13A (ribosomal protein L13a)
- SYNCRIP
- PKP1 (plakophilin 1)
- ZCCHC13 (zinc finger CCHC-type containing 13)
- METTL3 (methyltransferase 3, N6-adenosine-methyltransferase complex catalytic subunit)
- A0A8I3P1P7
- PARP16 (poly(ADP-ribose) polymerase family member 16)
- IGF2BP1 (insulin like growth factor 2 mRNA binding protein 1)
- HNRNPD (heterogeneous nuclear ribonucleoprotein D)
- CSDE1 (cold shock domain containing E1)
- CPEB3
- DAPL1 (death associated protein like 1)

GO term: regulation of cytoplasmic translation
Any process that modulates the frequency, rate or extent of cytoplasmic translation.
Identifier: GO:2000765
Parent terms: is a regulation of translation
Regulates: regulates cytoplasmic translation
Child terms with annotated genes: regulation of cytoplasmic translational initiation (5); negative regulation of cytoplasmic translation (7); positive regulation of cytoplasmic translation (10)
